cellular response to cyanide
Rattus norvegicus, Gene Ontology annotations

Any process that results in a change in state or activity of a cell (in terms of movement, secretion, enzyme production, gene expression, etc.) as a result of a cyanide stimulus.

Identifier: GO:1903928
Parent terms: is a cellular response to chemical stimulus; is a response to cyanide
Aspect: biological process
Evidence codes: IEP expression pattern

Genes annotated directly (1):
- Hif1a (hypoxia inducible factor 1 subunit alpha): involved in, IEP PMID:21854848
